Bilateral ptosis
Homo sapiens, Enrichr library DisGeNET

Set type: genes associated with a disease
Resource: https://www.disgenet.org

Genes (14):
KIF21A, PDX1, GCK, PHOX2A, ZFP57, CERT1, MUSK, PMPCA, ABCC8, PLAGL1, STAT3, KCNJ11, INS, HYMAI
